heart contraction
Xenopus tropicalis, Gene Ontology annotations

The multicellular organismal process in which the heart decreases in volume in a characteristic way to propel blood through the body.

Identifier: GO:0060047
Synonyms: heart beating
Parent terms: is a heart process; part of blood circulation
Child terms with annotated genes: cardiac muscle contraction (24)
Aspect: biological process
Evidence codes: IBA biological aspect of ancestor

Genes annotated directly: involved in, IBA (7):
actc1, myl7, rangrf, sgcd, sgcg, sgcz, trdn

Further genes annotated to more specific terms (24):
tnni1.2, tnni2, scn2b, myl3, scn4a, scn3b, kcne1, scn3a, csrp3, LOC100496654, scn8a, LOC100485637, tnni1, myl4, scn1b, tnnt2, myl2, tnni3, scn4b, scn5a, scn2a, tcap, snta1, scn1a
